Organism: Homo sapiens
Source: Enrichr library Jensen DISEASES
Set type: genes associated with a disease
Resource: http://diseases.jensenlab.org/

Genes (13):
AHCYL1, CDYL, CLNK, FRRS1L, IL1B, KCNK15, KCNK6, LRRFIP1, MCF2, MUL1, PIDD1, RNU105C, TRARG1

Gene set: Gingival recession
